Organism: Homo sapiens
Source: DoRothEA, low-confidence levels D and E
Confidence scale: A (highest, curated) to E (lowest, predicted from motifs or co-expression)

Confidence E, positive mode of regulation (313):
ABCA9, ABTB1, ACACB, ACADL, ACVRL1, ADAMTS15, ADAMTS5, ADCY2, ADGRF5, ADH1B, ADRA1B, ADRA2B, ADRA2C, AFAP1L1, AGTR1, AHNAK, AKT3, ALDH18A1, ALDH3B1, ANO2, ANTXR2, AOX1, APOL3, ARHGEF17, ARMC12,
ARRDC2, ASB13, ATP1A2, AVPR2, AXL, BCAT2, BHLHE41, BMP4, BMP6, C10orf55, C14orf132, C15orf61, C1orf56, C1QTNF1, CACNA1H, CALCOCO2, CALHM2, CBX7, CCDC68, CCDC85A, CCN2, CCN5, CCND3, CD300LG, CDH5,
CDIPT, CDKN1C, CEBPB, CELF2, CHST3, CHST7, CHSY1, CKB, CLDN5, CLEC14A, CLEC4E, CLTCL1, CLU, CMTM8, CNR1, CNTFR, CORO6, CPAMD8, CPM, CSPG4, CSRP1, CTIF, CYP2U1, CYP4B1, CYP4Z1,
DENND3, DIO3, DOCK11, DOCK9, DTNA, ECE1, ECHDC3, EFHD1, ELN, EML4, EPAS1, EPHB6, ERBB2, ETNK2, FABP4, FAM107A, FBLN5, FBXO31, FGD5, FGR, FHL5, FILIP1L, FKBP5, FOXC2, FOXO1,
FOXP4, FRMD6, FSTL3, FXYD1, FYN, FZD4, GALNT15, GALNT18, GATA2, GFOD1, GGT5, GIMAP1, GIMAP6, GIMAP8, GINS1, GIT1, GPIHBP1, GPR146, GPX3, GRB10, GRK5, GSN, GTPBP6, H2AJ, HAGH,
HAPLN2, HARS1, HIF3A, HIP1, HIRIP3, HRC, HRCT1, HS1BP3, HS3ST2, HSD17B11, HSPA12B, HYAL1, HYAL2, ID1, ID3, IGFBP6, INHBB, INPP5K, IP6K3, IRAK3, IRS2, ITGA10, ITGB4, ITPK1, JADE1,
JADE2, KAZALD1, KCNB1, KCNH4, KIF1C, KLF13, KLF15, KLHL26, LAMA2, LCN10, LCN6, LGI4, LHX6, LIMS2, LMCD1, LMO3, LMOD1, LPAR1, LRP5, LRRC8A, LTBR, LYVE1, MAF1, MAP3K3, MAP3K6,
MEDAG, MFGE8, MFNG, MGAT1, MID1IP1, MKNK2, MMP28, MMRN2, MOCS1, MPST, MXD4, MYRIP, NCAM1, NCKIPSD, NEXN, NFE2L1, NHERF2, NKD1, NNMT, NOTCH3, NOTCH4, NOVA2, NPR1, NR2F2, NRG2,
NTRK3, NUAK1, NUDT16, OCA2, OLFM1, PARVB, PDE2A, PDK4, PEAR1, PECAM1, PHC2, PHYHD1, PIK3R3, PKDCC, PLLP, PLPP1, PNMT, PPARG, PRELP, PRODH, PROSER2, PTH1R, PTPRB, PTPRM, PTPRU,
PXMP2, RAB34, RADIL, RAI2, RAMP2, RAPGEF3, RASGRP2, RASL11A, RASL11B, RASL12, RGCC, RILPL2, RIPOR3, RNASE4, RPGR, RPH3AL, RPS6KA2, RRAS, S1PR1, S1PR4, SAMHD1, SASH1, SELENOI, SEMA3G, SERPINF1,
SERPING1, SGF29, SH2D4A, SH3BP4, SHANK3, SHE, SLC16A12, SLC25A18, SLC66A1LP, SLC66A2, SLC6A12, SLC9D1, SLCO2A1, SLCO4A1, SMAD6, SORBS3, SOX13, SPARCL1, SRGAP2, SRPX, SRPX2, ST6GALNAC6, STARD8, SVEP1, SYBU,
SYDE1, TAL1, TBC1D16, TBC1D17, TDRD10, TENT5B, TFPI, TGFBR2, TIMP4, TINAGL1, TLE1, TLE2, TLN2, TMEM109, TMEM204, TMEM50B, TMTC1, TNS2, TOX2, TRABD2B, TSC22D3, TSPAN4, TXNIP, UGP2, USHBP1,
VAMP5, VIPR1, VIT, VWF, WASF2, WASF3, WFS1, WNT6, ZBTB16, ZBTB7B, ZCCHC24, ZNF358, ZNF366

Transcription factor: ATOH8 (atonal bHLH transcription factor 8)
